Organism: Homo sapiens
Source: Harmonizome dataset Pathway Commons Protein-Protein Interactions
Set type: interacting protein
Association: protein-protein associations from low-throughput or high-throughput protein-protein interaction data
Measurement: association by data aggregation

Genes (200):
AATF, ACIN1, AFF1, AFF4, AHCTF1, AIFM1, ANAPC1, ANAPC2, ANAPC5, BAG2, BAG6, BRCA1, CCAR1, CCNC, CCNH, CCNT1, CCNT2, CCT3, CCT4, CD14, CDC23, CDK19, CDK7, CDK8, CDK9,
CHD9, CMSS1, CTDP1, DCD, DDB1, DDX20, DDX21, DDX31, DDX39B, DDX3X, DDX50, DDX52, DHX15, DICER1, DIMT1, DNAJA1, DNALI1, DNM2, EAF1, EAF2, EEF1A1, EIF4A1, ELAVL1, ELL, ELL2,
ERCC1, ERCC2, ERCC3, ERCC4, ERCC5, ERCC6, ERCC8, EXOC4, FBL, GCN1, GPN1, GPN3, GTF2B, GTF2F1, GTF2F2, GTF2H1, GTF2H2, GTF2H3, GTF2H4, HAUS7, HCFC1, HDAC6, HNRNPM, HNRNPU, HSPA1L,
HSPA9, HSPD1, INTS1, INTS10, INTS12, INTS2, INTS3, INTS5, INTS6, IPO4, KANSL3, KPNA2, KPNA4, LARP1B, LMNA, LUC7L3, MED1, MED10, MED11, MED12, MED13, MED13L, MED14, MED15, MED16,
MED17, MED18, MED19, MED20, MED21, MED22, MED23, MED24, MED25, MED26, MED27, MED28, MED29, MED30, MED31, MED4, MED6, MED7, MED8, MED9, MEIG1, METTL3, MNAT1, MSH6, MYBBP1A,
NELFA, NELFB, NELFCD, NELFE, NOC4L, NOL8, NOLC1, NONO, NOP56, NOP58, NPM1, NUMA1, P3H1, P4HB, PNN, POLR1C, POLR2A, POLR2B, POLR2C, POLR2D, POLR2E, POLR2F, POLR2G, POLR2H, POLR2I,
POLR2K, POLR2L, PPIG, PRMT5, PRP4K, PRPF19, PTBP1, RANGAP1, RBM39, RECQL5, RNPS1, RPAP1, RPAP2, RPAP3, RSL1D1, RUVBL1, SATB1, SMC4, SMN2, SNRPD1, SRSF3, SUPT5H, SUPT6H, TAF1, TAF10,
TAF15, TAF2, TAF4, TAF4B, TAF5, TAF6, TAF7, TARDBP, TCEA1, TCEA2, TCOF1, TMLHE, TMPO, TRMT112, TTN, U2SURP, UBB, UBC, UBR5, UBTF, WDR77, XAB2, ZBTB9, ZCCHC10, ZNF281

Gene set: POLR2J
polymerase (RNA) II (DNA directed) polypeptide J, 13.3kDa. This gene encodes a subunit of RNA polymerase II, the polymerase responsible for synthesizing messenger RNA in eukaryotes. The product of this gene exists as a heterodimer with another polymerase subunit; together they form a core subassembly unit of the polymerase. Two similar genes are located nearby on chromosome 7q22.1 and a pseudogene is found on chromosome 7p13. [provided by RefSeq, Jul 2008] (NCBI Entrez Gene Database, 5439)
Link: http://www.ncbi.nlm.nih.gov/gene/5439
